Set: PMC5485630-ijbsv13p0748s11.xls-Supplementary Table 11-3-Supplmentary Table 11-3 Interactions Between Hub Nodes Of PRKD3 Network PRKD3
Species: Homo sapiens
Database: Enrichr library Rummagene kinases
Study: PMC5485630
Set type: gene sets mined from supplementary tables of open-access papers
Resource: https://rummagene.com/

Genes (32):
- ELAVL1 (ELAV like RNA binding protein 1)
- PPARG (peroxisome proliferator activated receptor gamma)
- BIRC8 (baculoviral IAP repeat containing 8)
- SUMO1 (small ubiquitin like modifier 1)
- UBQLN1 (ubiquilin 1)
- EEF1A1P5 (eukaryotic translation elongation factor 1 alpha 1 pseudogene 5)
- APP (amyloid beta precursor protein)
- XIAP (X-linked inhibitor of apoptosis)
- GTF2I (general transcription factor IIi)
- HSPA9 (heat shock protein family A (Hsp70) member 9)
- HNRNPH1 (heterogeneous nuclear ribonucleoprotein H1)
- UBC (ubiquitin C)
- HSP90AA4P (heat shock protein 90 alpha family class A member 4, pseudogene)
- HDAC1 (histone deacetylase 1)
- FN1 (fibronectin 1)
- TSC2 (TSC complex subunit 2)
- RPS6 (ribosomal protein S6)
- IQGAP1 (IQ motif containing GTPase activating protein 1)
- HNRNPA2B1 (heterogeneous nuclear ribonucleoprotein A2/B1)
- HDAC2 (histone deacetylase 2)
- DDX17 (DEAD-box helicase 17)
- HSP90AA1 (heat shock protein 90 alpha family class A member 1)
- HDAC5 (histone deacetylase 5)
- TP53 (tumor protein p53)
- YWHAQ (tyrosine 3-monooxygenase/tryptophan 5-monooxygenase activation protein theta)
- CDK2 (cyclin dependent kinase 2)
- BRCA1 (BRCA1 DNA repair associated)
- EEF1A1 (eukaryotic translation elongation factor 1 alpha 1)
- HNRNPU (heterogeneous nuclear ribonucleoprotein U)
- RAP1A (RAP1A, member of RAS oncogene family)
- GJA1 (gap junction protein alpha 1)
- G3BP1 (G3BP stress granule assembly factor 1)
